Transcription factor: ICE1 (AT3G26744)
Species: Arabidopsis thaliana
Database: AGRIS AtRegNet

Unconfirmed direct targets, activated, PMID 25265867 (1):
VND7
